Transcription factor: TWIST1 (twist family bHLH transcription factor 1)
Species: Homo sapiens
Database: ChEA3 tissue library, heart
Content: genes co-expressed with the factor in samples of this tissue

Co-expressed genes (300):
TRPV4, ZNF114, INPP5F, KCNAB3, CLCN2, ARHGAP8, IFT20, NEK2, SGO2, RNF212, IKBKE, ARSK, ZNF419, AP1S3, DEF6, GNG3, SMOX, POLN, CD70, ZFR2, ELAPOR1, KRT18P59, KLK10, STAR, PCDHA9,
RGS8, CFAP46, RP11-52B19.10, MFSD2B, TDRD12, HSP90AA2P, RNASE10, FUT3, KRT8P11, RAET1K, TTPA, CEP41, MAP3K15, FAM161A, CHIAP2, CACNA1B, PSG6, GPN2, UGT1A10, CATSPERG, ACTG1P9, KLF2P4, SLC6A11, TP53AIP1, SWSAP1,
UPP2, RAET1E, RPSAP69, DISP1, OTOG, SCML4, CCL28, SPATA31C1, KCNV2, RPSAP5, FAM90A24, PDILT, ACER3, RP11-1016B18.1, PKMP5, EEF1A1P4, GAPDHP20, TSSK1A, AGGF1P3, RP11-331G2.6, ARHGAP42P4, FRMPD2B, EVPL, USP9YP3, RP11-98P2.1,
PPP1R26P2, CKAP2P1, SLC25A38P1, PATE1, CPB2, AC007551.2, SULT1C4, DUX4L19, DYNC2LI1, LRTOMT, GFRAL, AC009518.2, OR14C36, RP11-294C11.8, RP11-15H7.2, SIGLEC21P, RP11-72M10.8, KRTAP5-5, OR7D1P, SHC1P2, RP11-28O3.1, OR11H6, FAM9B, OPN1MW, DDX6P2,
RP11-160H12.3, KRT76, TNRC18P3, RPS11P6, PNPLA1, ZNF33CP, AK7, LAX1, RP13-130D24.1, OTOA, CNBD2, RPL21P135, B3GALT1, ETF1P2, AC083899.1, GSDMA, SPATA21, SLC26A8, AC008686.1, RP11-270M14.1, SLC27A5, UBASH3A, CLLU1, RP11-334E6.2, RP11-820K3.3,
AP003068.18, ABCC2, CAMK1G, C4orf36, ANKRD36BP2, MPZL3, KB-1980E6.2, MTBP, ZCWPW2, TULP2, TEX101, TGFA, PRELID3A, ANKMY1, SLC9A4, LIMK1, ABC7-42404400C24.1, SPC25, GMIP, HMGB1P8, SDR42E1, BRPF1, KCNC2, MZB1, CASP8,
RP11-402K9.1, SMCR8, FCGR3B, MDS2, CFAP74, SLC7A14, PRKD3, NFKBIB, GCM1, FBXO24, AMDHD1, RP3-499B10.3, RP11-212P7.1, TMEM191C, DDX25, MS4A4E, KCNJ10, CD101, IL1R2, GALR1, KIF18B, RIMKLBP2, CIROZ, TAOK2, AP1G1,
C16orf95, MUC20P1, MGMT, MUC13, RP11-386I23.1, PLEKHD1, ACBD7, MROH8, CXCL16, SEC14L6, PSTPIP1, KRT15, EMC4, TREM1, NIBAN3, SLC16A2, SLIRP, CTD-3105H18.18, MRI1, DCDC1, ZNF253, MAGIX, RAP1GAP, APOBEC3G, CC2D1A,
MMP8, VRK2, TONSL, NOS2P3, CTRL, C12orf76, GCNT3, ARHGEF39, NTRK3, FHDC1, MPPED1, SLC38A11, C21orf58, GALK2, SLC51A, TYW5, MAP1LC3C, ADH4, STAP2, ZNF765, P2RX3, RPS6KA5, ST7L, TSPAN19, TNFRSF9,
RP11-526A4.1, ZNF687, PRDM7, ADARB1, RP11-586D19.1, SIPA1L3, ZNF585A, CACNA1A, HERPUD2, TENM1, SLC36A4, CCDC125, INIP, NAV3, CDH15, HDDC3, RP11-451G4.2, EPHA5, SDCCAG8, RP11-345J4.3, NEIL3, C1orf216, CEP76, DLGAP1, BMP8B,
HLA-DQB1, CINP, ZNF556, IL7R, ZNF677, ZFP64, PROSER3, GSG1, TSSC2, DAB1, SGK3, YRDC, ATP10B, SIGLEC14, PPP6C, LY75-CD302, MANSC1, TRIQK, CNTN1, SANBR, ATF6B, DCAF16, SLC35E3, C16orf89, ZNF724,
TSR3, SLC25A10, FRMPD1, ASF1B, TSPEAR, MKRN1, ANKRD36B, PSD4, THADA, COQ7, ERICH1, TCFL5, RP11-484L7.2, SCNN1A, DUSP19, USP54, PLD6, CD40, PSMG3, NME6, TMEM68, PSMD12, USP19, PTRH1, HK3
